# blood

Organism: Mus musculus
Source: Alliance of Genome Resources curated wild-type expression
Aspect: anatomical structure

Genes expressed here (238):
- Abca1: (TS28, western) PMID:10878804
- Abca3: (TS28, RT-PCR) PMID:16982851
- Abcb10: (TS17, western) PMID:22240895
- Abcg2: (TS21, RNA in situ) PMID:14697368; (TS13, RNA in situ) PMID:14697368; 1 more
- Acer2 (alkaline ceramidase 2): (TS28, RT-PCR) PMID:29401619
- Ackr1: (TS21, immunohistochemistry) PMID:11444905; (TS22, immunohistochemistry) PMID:11444905
- Ackr3: (TS16, immunohistochemistry) PMID:20889540; (TS21, immunohistochemistry) PMID:20889540; 1 more
- Actg1: (TS28, knock-in reporter) PMID:24194600
- Adcy7: (TS22, RNA in situ) PMID:34321999
- Adgre1: (TS28, RT-PCR) PMID:23762286; (TS19, immunohistochemistry) PMID:20980401; 1 more
- Adgrf5: (TS28, RT-PCR) PMID:23590306
- Adgrg1: (TS17, RNA in situ) PMID:25547674; (TS18, RNA in situ) PMID:25840412
- Ahsp: (TS22, RNA in situ) PMID:34321999
- Alas2: (TS16, RT-PCR) PMID:10562540; (TS22, RNA in situ) PMID:34321999
- Ambp: (TS20, immunohistochemistry) PMID:12204273; (TS15, immunohistochemistry) PMID:12204273
- Anln: (TS22, RNA in situ) PMID:34321999
- Aplnr: (TS22, RNA in situ) PMID:34321999
- Aqp1: (TS28, immunohistochemistry) PMID:18618131
- Arg1 (arginase, liver): (TS23, RNA in situ) PMID:12049781; (TS25, RNA in situ) PMID:12049781
- Arhgef12: (TS28, knock-in reporter) PMID:24194600
- Arih2 (ariadne RBR E3 ubiquitin protein ligase 2): (TS28, knock-in reporter) PMID:24194600
- Atad3a: (TS28, western) PMID:24239551
- Axl: (TS22, RNA in situ) PMID:34321999
- Bcas3: (TS15, immunohistochemistry) PMID:29618843
- Bcl2l1 (BCL2-like 1): (TS17, western) PMID:22240895
- Bcor: (TS28, RT-PCR) PMID:17344103
- Bmp10: (TS28, RNA in situ) PMID:21345597; (TS15, RNA in situ) PMID:21345597
- Btg3: (TS28, RT-PCR) PMID:19234306
- C2: (TS23, RT-PCR) PMID:8138038; (TS16, RT-PCR) PMID:8138038; 4 more
- C3: (TS16, RT-PCR) PMID:8138038; (TS23, RT-PCR) PMID:8138038; 4 more
- C3ar1: (TS22, RNA in situ) PMID:34321999
- C4b: (TS25, RT-PCR) PMID:8138038; (TS21, RT-PCR) PMID:8138038; 4 more
- Ca2: (TS19, RNA in situ) PMID:15328023
- Ccdc134: (TS21, immunohistochemistry) PMID:29115376
- Ccn2: (TS22, RNA in situ) PMID:34321999
- Cd164: (TS28, northern) PMID:10491205
- Cd276: (TS28, RT-PCR) PMID:12906861
- Cd34: (TS13, immunohistochemistry) PMID:9310481; (TS20, RT-PCR) PMID:9058795; 6 more
- Cd44: (TS17, immunohistochemistry) PMID:7507029
- Cd53: (TS22, RNA in situ) PMID:34321999
- Cd96: (TS15, RNA in situ) PMID:17847009; (TS16, RNA in situ) PMID:17847009
- Cdk9: (TS28, knock-in reporter) PMID:24194600
- Cdkn1a: (TS28, knock-in reporter) PMID:24194600
- Cebpg: (TS19, RT-PCR) PMID:11060036
- Cfh: (TS22, RNA in situ) PMID:34321999
- Cited4: (TS15, RNA in situ) PMID:12504852
- Clu: (TS22, RNA in situ) PMID:8354695; (TS26, RNA in situ) PMID:8354695; 1 more
- Coro1a: (TS22, RNA in situ) PMID:34321999
- Cr1l: (TS21, RT-PCR) PMID:8138038; (TS25, RT-PCR) PMID:8138038; 4 more
- Cr2: (TS20, RT-PCR) PMID:8138038; (TS16, RT-PCR) PMID:8138038; 4 more
- Csf1r: (TS18, RT-PCR) PMID:10529424; (TS20, RT-PCR) PMID:10529424
- Csf3: (TS18, RT-PCR) PMID:8138038; (TS20, RT-PCR) PMID:8138038; 4 more
- Cst3: (TS22, RNA in situ) PMID:34321999
- Ctbp2: (TS17, knock-in reporter) PMID:12101226
- Ctla2a: (TS28, northern) PMID:11829493
- Ctla2b: (TS28, northern) PMID:11829493
- Dnmt3b: (TS19, immunohistochemistry) PMID:15533817
- Dot1l: (TS15, knock-in reporter) PMID:18787701
- E2f2: (TS17, RT-PCR) PMID:19457859
- E2f4: (TS17, RT-PCR) PMID:19457859
- Emcn: (TS23, immunohistochemistry) PMID:11747076
- Epor: (TS20, RT-PCR) PMID:8799165
- Ets1: (TS22, RNA in situ) PMID:34321999
- Evi2a: (TS22, RNA in situ) PMID:34321999
- Evi2b: (TS28, knock-in reporter) PMID:24194600
- F13a1: (TS28, knock-in reporter) PMID:24194600; (TS20, RNA in situ) PMID:31351040
- F2rl1: (TS28, RT-PCR) PMID:20152175
- Faim: (TS28, RT-PCR) PMID:11483211
- Fbxo11: (TS25, immunohistochemistry) PMID:17035249
- Fkbpl: (TS19, immunohistochemistry) PMID:25767277
- Gadd45a: (TS28, RT-PCR) PMID:22970179
- Gata1: (TS14, RT-PCR) PMID:10529424; (TS18, RT-PCR) PMID:10529424; 4 more
- Gata2: (TS20, RT-PCR) PMID:8799165
- Gclm: (TS16, RNA in situ) PMID:11933164; (TS24, RNA in situ) PMID:11933164; 1 more
- Gh: (TS26, western) PMID:8756530
- Gmfg: (TS15, RNA in situ) PMID:16873721
- Gp9: (TS28, knock-in reporter) PMID:24194600
- Gpx1: (TS28, knock-in reporter) PMID:24194600
- Grap2: (TS28, western) PMID:9857184; (TS28, RT-PCR) PMID:9857184; 1 more
- Grn: (TS23, RNA in situ) PMID:12889069
- Gsn: (TS28, western) PMID:7720072
- Gucy1a1: (TS22, RNA in situ) PMID:34321999
- Gusb: (TS22, RNA in situ) PMID:34321999
- Hba: (TS17, RNA in situ) PMID:16263786; (TS17, RT-PCR) PMID:16263786; 3 more
- Hba-a1: (TS19, RNA in situ) PMID:20693275; (TS26, RT-PCR) PMID:19235734; 6 more
- Hba-x (hemoglobin X, alpha-like embryonic chain in Hba complex): (TS13, RNA in situ) PMID:17932251; (TS14, RNA in situ) PMID:17932251; 3 more
- Hbb-b1: (TS15, RT-PCR) PMID:10529424; (TS18, RT-PCR) PMID:10529424; 10 more
- Hbb-b2: (TS20, RT-PCR) PMID:21127173; (TS28, RT-PCR) PMID:8649401; 4 more
- Hbb-bh1: (TS19, northern) PMID:10987663; (TS20, RNA in situ) PMID:16263786; 11 more
- Hbb-bs: (TS28, RT-PCR) PMID:7557375; (TS28, RT-PCR) PMID:8649401
- Hbb-bt: (TS28, RT-PCR) PMID:8649401; (TS28, RT-PCR) PMID:7557375
- Hbb-y: (TS20, RNA in situ) PMID:16263786; (TS19, northern) PMID:10987663; 8 more
- Hc: (TS23, RT-PCR) PMID:8138038; (TS18, RT-PCR) PMID:8138038; 4 more
- Hemgn: (TS13, RNA in situ) PMID:11404085; (TS17, RNA in situ) PMID:11404085; 3 more
- Hexb: (TS22, RNA in situ) PMID:34321999
- Htra1: (TS22, RNA in situ) PMID:34321999
- Ifng: (TS18, RT-PCR) PMID:8138038; (TS21, RT-PCR) PMID:8138038; 4 more
- Ifrd2: (TS17, RNA in situ) PMID:9722946
- Igf2: (TS23, western) PMID:10779549
- Il1a: (TS25, RT-PCR) PMID:8138038; (TS18, RT-PCR) PMID:8138038; 4 more
- Il1b: (TS27, RT-PCR) PMID:29330412; (TS20, RT-PCR) PMID:8138038; 6 more
- Il3: (TS20, RT-PCR) PMID:8138038; (TS21, RT-PCR) PMID:8138038; 4 more
- Il6: (TS18, RT-PCR) PMID:8138038; (TS27, RT-PCR) PMID:29330412; 6 more
- Il6ra: (TS28, knock-in reporter) PMID:24194600
- Inf2 (inverted formin, FH2 and WH2 domain containing): (TS28, knock-in reporter) PMID:24194600
- Itga2b: (TS19, immunohistochemistry) PMID:20980401; (TS22, immunohistochemistry) PMID:25908104; 3 more
- Itm2a: (TS27, RNA in situ) PMID:25079563
- Itsn2: (TS22, RNA in situ) PMID:34321999
- Jarid2: (TS21, knock-in reporter) PMID:9376320
- Jpt1: (TS16, northern) PMID:9271675
- Kdr: (TS13, knock-in reporter) PMID:7596435; (TS20, RT-PCR) PMID:10529424
- Kif2c: (TS22, RNA in situ) PMID:34321999
- Kit: (TS19, immunohistochemistry) PMID:20980401; (TS17, immunohistochemistry) PMID:34890222
- Klf1: (TS15, RT-PCR) PMID:21610079; (TS20, RT-PCR) PMID:8799165
- Klf2: (TS15, RT-PCR) PMID:21610079; (TS17, RT-PCR) PMID:21610079
- Krit1: (TS28, knock-in reporter) PMID:24194600
- Lgals9: (TS28, northern) PMID:9038233; (TS21, RT-PCR) PMID:9038233; 2 more
- Lif: (TS25, RT-PCR) PMID:8138038; (TS16, RT-PCR) PMID:8138038; 4 more
- Lmna: (TS22, RNA in situ) PMID:34321999
- Lmo1: (TS28, RT-PCR) PMID:2052354
- Lta: (TS20, RT-PCR) PMID:8138038; (TS25, RT-PCR) PMID:8138038; 4 more
- Ly76: (TS22, immunohistochemistry) PMID:20525685; (TS22, immunohistochemistry) PMID:15533817; 8 more
- Lyz2: (TS22, RNA in situ) PMID:34321999
- Man2b1: (TS22, RNA in situ) PMID:34321999
- Mest: (TS28, RT-PCR) PMID:9601990
- Mfge8: (TS17, immunohistochemistry) PMID:26206421; (TS19, immunohistochemistry) PMID:26206421
- Mfsd11: (TS28, RT-PCR) PMID:27272503
- Mki67: (TS22, RNA in situ) PMID:34321999
- Mpl: (TS20, RT-PCR) PMID:8799165
- Myb (Myb proto-oncogene, transcription factor): (TS20, RT-PCR) PMID:10529424
- Nap1l1: (TS28, RT-PCR) PMID:24648372
- Ncoa2 (nuclear receptor coactivator 2): (TS28, RT-PCR) PMID:19043588
- Ndrg2: (TS22, immunohistochemistry) PMID:16520977; (TS20, immunohistochemistry) PMID:16520977
- Neurl3: (TS28, RT-PCR) PMID:37230320
- Nfkb1: (TS18, RT-PCR) PMID:8138038; (TS16, RT-PCR) PMID:8138038; 4 more
- Nt5c3 (5'-nucleotidase, cytosolic III): (TS15, RNA in situ) PMID:11180800; (TS17, RNA in situ) PMID:11180800; 1 more
- Nuf2: (TS22, RNA in situ) PMID:34321999
- Or52a5: (TS19, RT-PCR) PMID:10512676
- Or52a5b: (TS19, RT-PCR) PMID:10512676
- Palmd: (TS22, RNA in situ) PMID:34321999
- Pde7a: (TS28, RT-PCR) PMID:11027622
- Pdgfa: (TS23, RNA in situ) PMID:7588258; (TS20, immunohistochemistry) PMID:7588258; 1 more
- Pdgfb: (TS20, RNA in situ) PMID:7588258; (TS23, RNA in situ) PMID:7588258; 1 more
- Pdgfra: (TS23, RNA in situ) PMID:7588258; (TS20, RNA in situ) PMID:7588258; 1 more
- Pdgfrb: (TS20, RNA in situ) PMID:7588258; (TS23, RNA in situ) PMID:7588258; 1 more
- Pecam1: (TS19, immunohistochemistry) PMID:17517650; (TS17, immunohistochemistry) PMID:34890222
- Pfn1: (TS28, western) PMID:11274401
- Piezo1 (piezo-type mechanosensitive ion channel component 1): (TS28, western) PMID:23479567
- Plac8: (TS22, RNA in situ) PMID:34321999
- Plagl2: (TS22, RT-PCR) PMID:15585652
- Plcg2: (TS23, knock-in reporter) PMID:19056831
- Pld4: (TS22, RNA in situ) PMID:34321999
- Podxl (podocalyxin-like): (TS23, RT-PCR) PMID:15701716; (TS15, immunohistochemistry) PMID:15701716
- Podxl2: (TS23, RT-PCR) PMID:15701716
- Pogz: (TS28, western) PMID:29898395
- Ppbp: (TS28, knock-in reporter) PMID:24194600
- Ppp1r13b: (TS22, knock-in reporter) PMID:18304521
- Prdm14: (TS28, RT-PCR) PMID:19043588
- Prg3: (TS28, knock-in reporter) PMID:24194600
- Prss8: (TS28, RT-PCR) PMID:20152175
- Ptafr: (TS28, RT-PCR) PMID:9282993
- Ptgds (prostaglandin D2 synthase (brain)): (TS22, RNA in situ) PMID:9635428
- Ptgs1: (TS22, RNA in situ) PMID:34321999
- Ptprc: (TS19, immunohistochemistry) PMID:17517650; (TS19, immunohistochemistry) PMID:20980401; 1 more
- Qki (quaking, KH domain containing RNA binding): (TS22, RNA in situ) PMID:34321999
- R3hdm1: (TS28, knock-in reporter) PMID:24194600
- Rad54b: (TS22, RNA in situ) PMID:34321999
- Rag1: (TS20, RT-PCR) PMID:9058795; (TS21, RT-PCR) PMID:9058795
- Ranbp2: (TS28, knock-in reporter) PMID:24194600
- Rb1: (TS28, northern) PMID:2671991
- Rcsd1: (TS22, RNA in situ) PMID:34321999
- Rhob: (TS22, RNA in situ) PMID:34321999
- Rnh1: (TS17, immunohistochemistry) PMID:29408805
- Runx1: (TS13, knock-in reporter) PMID:17377529; (TS15, knock-in reporter) PMID:22392989; 2 more
- Ryr3: (TS28, RT-PCR) PMID:8898078
- S100a11: (TS22, RNA in situ) PMID:34321999
- S100a16: (TS22, RNA in situ) PMID:34321999
- Selenop: (TS21, RNA in situ) PMID:18956332; (TS24, RNA in situ) PMID:18956332; 4 more
- Selp: (TS21, immunohistochemistry) PMID:9376320; (TS22, immunohistochemistry) PMID:9376320; 2 more
- Serpinb11: (TS28, RT-PCR) PMID:17562709
- Slc25a37: (TS17, western) PMID:22240895
- Slc39a8: (TS13, RNA in situ) PMID:14613977; (TS15, RNA in situ) PMID:14613977
- Slc4a1: (TS19, RNA in situ) PMID:15328023
- Slc61a1: (TS28, RT-PCR) PMID:27272503
- Slc7a14: (TS28, RT-PCR) PMID:24670872
- Slco5a1: (TS28, RT-PCR) PMID:19043588
- Smad2: (TS15, immunohistochemistry) PMID:12799085; (TS17, immunohistochemistry) PMID:12799085; 1 more
- Smc2: (TS22, RNA in situ) PMID:34321999
- Smc4 (structural maintenance of chromosomes 4): (TS22, RNA in situ) PMID:34321999
- Snrk: (TS20, RNA in situ) PMID:12234663; (TS17, RNA in situ) PMID:12234663
- Snrpa1: (TS28, northern) PMID:12036604
- Sod1: (TS22, immunohistochemistry) PMID:18716442; (TS21, immunohistochemistry) PMID:18716442; 6 more
- Sod2: (TS25, immunohistochemistry) PMID:21710439; (TS22, immunohistochemistry) PMID:21710439; 10 more
- Sox7 (SRY (sex determining region Y)-box 7): (TS17, knock-in reporter) PMID:28577909
- Spag5: (TS22, RNA in situ) PMID:34321999
- Spi1: (TS22, RNA in situ) PMID:34321999
- Spint1: (TS28, RT-PCR) PMID:20152175
- Spint2: (TS28, RT-PCR) PMID:20152175
- Ssu2: (TS28, RT-PCR) PMID:27680507
- St14: (TS28, RT-PCR) PMID:20152175
- Stab1: (TS22, RNA in situ) PMID:34321999
- Stk11: (TS13, immunohistochemistry) PMID:12060709; (TS14, immunohistochemistry) PMID:12060709
- Tal1 (T cell acute lymphocytic leukemia 1): (TS15, RT-PCR) PMID:10529424; (TS19, knock-in reporter) PMID:10572089; 7 more
- Tas2r108: (TS28, RT-PCR) PMID:24367558
- Tcra: (TS28, RT-PCR) PMID:2052354
- Tec: (TS14, RNA in situ) PMID:9419413
- Tent5c: (TS22, RNA in situ) PMID:34321999
- Tfpi (tissue factor pathway inhibitor): (TS28, western) PMID:9242522
- Tfrc: (TS17, immunohistochemistry) PMID:10562540; (TS13, immunohistochemistry) PMID:10562540; 2 more
- Tgfb1: (TS23, RT-PCR) PMID:8138038; (TS18, RT-PCR) PMID:8138038; 4 more
- Tgfbr2: (TS23, immunohistochemistry) PMID:9879710
- Thbs1: (TS28, knock-in reporter) PMID:24194600
- Thy1: (TS22, RNA in situ) PMID:34321999
- Tlr3: (TS27, RT-PCR) PMID:29330412; (TS22, RNA in situ) PMID:34321999; 1 more
- Tlr4: (TS28, RT-PCR) PMID:29330412; (TS27, RT-PCR) PMID:29330412
- Tmod1: (TS20, knock-in reporter) PMID:25721257; (TS17, knock-in reporter) PMID:25721257; 2 more
- Tmprss2: (TS28, RT-PCR) PMID:20152175
- Tmsb4x: (TS15, RNA in situ) PMID:8634336
- Tnf: (TS20, RT-PCR) PMID:8138038; (TS27, RT-PCR) PMID:29330412; 6 more
- Tnfrsf1a: (TS18, RT-PCR) PMID:8138038; (TS21, RT-PCR) PMID:8138038; 4 more
- Tnfrsf1b: (TS16, RT-PCR) PMID:8138038; (TS21, RT-PCR) PMID:8138038; 4 more
- Tnfrsf21: (TS22, RNA in situ) PMID:34321999
- Trappc2: (TS28, knock-in reporter) PMID:24194600
- Trf: (TS22, RNA in situ) PMID:34321999
- Tspan32 (tetraspanin 32): (TS15, RNA in situ) PMID:10950922
- Ucp2: (TS22, RNA in situ) PMID:17316620; (TS19, RNA in situ) PMID:17316620
- Vdac1: (TS17, western) PMID:22240895
- Vrk1: (TS21, RT-PCR) PMID:12782311; (TS23, RT-PCR) PMID:12782311; 7 more
- Vrk2: (TS24, RT-PCR) PMID:12782311; (TS22, RT-PCR) PMID:12782311; 7 more
- Vrk3: (TS22, RT-PCR) PMID:12782311; (TS23, RT-PCR) PMID:12782311; 7 more
- Vti1a: (TS28, knock-in reporter) PMID:24194600
- Wbp11: (TS15, immunohistochemistry) PMID:33276377
- Wt1: (TS28, RT-PCR) PMID:8541567
- Xlr3a: (TS28, RT-PCR) PMID:15908953
- Xlr3b: (TS28, RT-PCR) PMID:15908953
- Xlr4c: (TS28, RT-PCR) PMID:15908953
- Zbtb16: (TS28, RT-PCR) PMID:8541544
- Zfpm1 (zinc finger protein, multitype 1): (TS19, RT-PCR) PMID:9553047; (TS20, RNA in situ) PMID:14614148

Further genes annotated to more specific terms (15):
- Adipoq (adiponectin, C1Q and collagen domain containing)
- Apoe (apolipoprotein E)
- Apom (apolipoprotein M)
- C1ql3 (C1q-like 3)
- C1qtnf9 (C1q and tumor necrosis factor related protein 9)
- Clec3b (C-type lectin domain family 3, member b)
- Cp (ceruloplasmin)
- Enpp2 (ectonucleotide pyrophosphatase/phosphodiesterase 2)
- Fstl1 (follistatin-like 1)
- Hgfac (hepatocyte growth factor activator)
- Ifnar2 (interferon (alpha and beta) receptor 2)
- Ighm (immunoglobulin heavy constant mu)
- Jchain (immunoglobulin joining chain)
- Lyve1 (lymphatic vessel endothelial hyaluronan receptor 1)
- Proz (protein Z, vitamin K-dependent plasma glycoprotein)

Identifier: EMAPA:16332
Parent terms: part of hematopoietic system
Child terms with annotated genes: plasma (16)
